GO term: sialyltransferase activity
Species: Gallus gallus
Database: Gene Ontology annotations
Description: Catalysis of the transfer of sialic acid to an acceptor molecule, typically the terminal portions of the sialylated glycolipids (gangliosides) or to the N- or O-linked sugar chains of glycoproteins.
Identifier: GO:0008373
Parent terms: is a glycosyltransferase activity
Child terms with annotated genes: alpha-N-acetylgalactosaminide alpha-2,6-sialyltransferase activity (6); alpha-N-acetylneuraminate alpha-2,8-sialyltransferase activity (4); beta-galactoside alpha-2,6-sialyltransferase activity (2); beta-galactoside (CMP) alpha-2,3-sialyltransferase activity (6); N-acetyllactosaminide alpha-2,3-sialyltransferase activity (3); beta-D-galactosyl-(1->3)-N-acetyl-beta-D-galactosaminide alpha-2,3- sialyltransferase activity (3); alpha-N-acetylneuraminyl-2,3-beta-galactosyl-1,3-N-acetyl-galactosaminide 6-alpha-sialyltransferase activity (2); lactosylceramide alpha-2,3-sialyltransferase activity (1)
Aspect: molecular function
Evidence codes: IBA biological aspect of ancestor; IEA electronic annotation

Genes annotated directly (2):
- ST3GAL3 (ST3 beta-galactoside alpha-2,3-sialyltransferase 3): enables, IEA; IBA
- ST3GAL6 (ST3 beta-galactoside alpha-2,3-sialyltransferase 6): enables, IEA; IBA

Genes annotated directly: enables, IEA (22):
- ST3GAL1 (ST3 beta-galactoside alpha-2,3-sialyltransferase 1)
- ST3GAL2 (ST3 beta-galactoside alpha-2,3-sialyltransferase 2)
- ST3GAL4 (ST3 beta-galactoside alpha-2,3-sialyltransferase 4)
- ST3GAL5 (ST3 beta-galactoside alpha-2,3-sialyltransferase 5)
- ST3GAL8 (ST3 beta-galactoside alpha-2,3-sialyltransferase 8)
- ST3GAL9 (ST3 beta-galactoside alpha-2,3-sialyltransferase 9)
- ST6GAL1 (ST6 beta-galactoside alpha-2,6-sialyltransferase 1)
- ST6GAL2 (ST6 beta-galactoside alpha-2,6-sialyltransferase 2)
- ST6GALNAC1 (ST6 N-acetylgalactosaminide alpha-2,6-sialyltransferase 1)
- ST6GALNAC2 (ST6 N-acetylgalactosaminide alpha-2,6-sialyltransferase 2)
- ST6GALNAC2L (ST6 N-acetylgalactosaminide alpha-2,6-sialyltransferase 2 like)
- ST6GALNAC3 (ST6 N-acetylgalactosaminide alpha-2,6-sialyltransferase 3)
- ST6GALNAC4 (ST6 N-acetylgalactosaminide alpha-2,6-sialyltransferase 4)
- ST6GALNAC5 (ST6 N-acetylgalactosaminide alpha-2,6-sialyltransferase 5)
- ST6GALNAC6 (ST6 N-acetylgalactosaminide alpha-2,6-sialyltransferase 6)
- ST8SIA1 (ST8 alpha-N-acetyl-neuraminide alpha-2,8-sialyltransferase 1)
- ST8SIA2 (ST8 alpha-N-acetyl-neuraminide alpha-2,8-sialyltransferase 2)
- ST8SIA3 (ST8 alpha-N-acetyl-neuraminide alpha-2,8-sialyltransferase 3)
- ST8SIA3L (ST8 alpha-N-acetyl-neuraminide alpha-2,8-sialyltransferase 3 like)
- ST8SIA4 (ST8 alpha-N-acetyl-neuraminide alpha-2,8-sialyltransferase 4)
- ST8SIA5 (ST8 alpha-N-acetyl-neuraminide alpha-2,8-sialyltransferase 5)
- ST8SIA6 (ST8 alpha-N-acetyl-neuraminide alpha-2,8-sialyltransferase 6)
